Yaba-like disease virus 141R protein (gene: 141R)
Homo sapiens, Enrichr library Virus-Host PPI P-HIPSTer 2020

Set type: human proteins that interact, or are predicted to interact, with a virus or viral protein
Resource: http://phipster.org/

Genes (156):
MPZ, ISG15, SRC, MSN, B2M, Q6P2N6, HLA-DMA, TMIGD1, ULBP3, CD244, VSTM4, ITGA4, ARHGEF4, RAET1E, ITGB1, TRIM28, CD79B, CD300C, SIGLEC15, IGSF5, RAD23B, CLMP, CADM2, TNF, TRGV3,
TTN, SUMO2, SCN3B, VCP, AMY2B, BACE2, LY6G6F, SLAMF7, SLAMF9, CTLA4, KAZALD1, RAP1A, ERBB4, NFASC, LILRB1, CD8A, VCAM1, TREM1, HHLA2, STAT3, SCN4B, LILRB2, ITGAL, DSCAML1, MOG,
HSPG2, VSTM5, ERBB2, CD8B, NCR2, BTNL10P, CD300E, SLAMF6, TREML2, STAT1, TDRD3, SCN1B, GSK3B, TRB, UBC, PKD1, IZUMO1, CEACAM19, VWF, BAG3, SCN2B, LYZL2, PAN2, NPM1, CEACAM16,
PSG2, NECTIN3, CD300LD, SUMO1, FLNC, TRBV12-3, HLA-C, AMY1A, TREM2, ULBP2, CD80, GPA33, VEGFA, MYBPHL, UBD, MPZL3, PALLD, ILDR1, HLA-A, F10, ELAVL1, CD200R1, IGF1R, CD2, RPL13,
KDR, ALPK3, NEDD8, ICAM1, SMN1, BTRC, ERBB3, FLT1, CD3E, ARRB2, GRB2, CD4, IGSF11, DOC2B, CRTAM, PRNP, SQSTM1, SIGLEC6, HAPLN2, NCR3LG1, VSTM2L, NECTIN2, RAET1L, SIRPD, BCAN,
UBB, APP, TRA, RAET1G, ADRB2, TAP2, IGSF8, VSTM2B, VSIG2, PILRB, ICOS, LSAMP, KIR3DS1, NECTIN1, HEPACAM, CEACAM4, EZR, CDK2, INSR, SIRPB2, CD200R1L, PSMD4, AMY2A, HLA-B, FBXW11,
FN1, EGFR, BRCA1, TREML4, CSNK2A1, HSPA4
